CHMP4BP1 (Homo sapiens): relations recorded in curated interaction databases

CHMP4BP1 interacts with PTEN (BioGRID) [PMID 30631154].